Dv8 neuroblast
Drosophila melanogaster, FlyBase phenotype annotations (phenotypic class, or the anatomical structure affected)

Neuroblast 8 of the ventral deutocerebrum. It displays serial homology to NB1-2 (Urbach et al., 2016). It delaminates in early embryonic stage 10 (Urbach et al., 2016).

Identifier: FBbt:00005967
Parent terms: is a ventral deutocerebral neuroblast

Genes whose perturbation gives this phenotype (1):
- vnd (ventral nervous system defective): vnd<6> (embryonic stage 11) PMID:17038517
